Structure: adult tyraminergic neuron
Species: Drosophila melanogaster
Database: Alliance of Genome Resources curated wild-type expression
Description: Any tyraminergic neuron of the adult.
Identifier: FBbt:00058204
Parent terms: is a adult aminergic neuron; is a tyraminergic neuron

Genes expressed here (2):
- Tdc2 (Tyrosine decarboxylase 2): (adult stage, in situ reporter) PMID:32060912
- VGlut (Vesicular glutamate transporter): (adult stage, in situ reporter) PMID:32060912
